# ZNF536 (zinc finger protein 536)

Organism: Homo sapiens
Source: ChEA3 tissue library, hematopoietic
Content: genes co-expressed with the factor in samples of this tissue

Co-expressed genes (300):
RIMS4, PRSS12, CACNG7, CNTFR, TFAP2B, MAB21L1, PHYHIPL, TRIM67, PHF21B, MARCHF11, STMN2, INA, SRRM3, SNAP91, NEFL, HOXD4, SLC18A3, SHC3, TH, MAP2, TAGLN3, HAND2, HRH3, NACAD, NRCAM,
CH17-140K24.5, MAB21L2, HMX1, FAM163B, CPLX2, NEFM, PHOX2A, L1CAM, MYCN, DPYSL4, RGS5, CHGA, PCDHA8, ELAVL4, CDK5R2, NSG2, GNAO1, NMNAT2, PRPH, ST8SIA2, VIP, TLX2, INSM2, CELF3, FAM167A,
GRIA2, AC009336.19, ADAMTS19, KIF5C, GAP43, DDC, VAX2, TUB, PLPPR5, TBX3, SYNPO2, HOXC8, TPBGL, NKAIN1, PCDHA11, PHOX2B, IGSF9B, SYN2, UCHL1, HOXC5, VGF, FABP6, PCDHB6, TUBB2B, SCRT2,
PDZD4, CHST8, SLITRK6, ADAMTS9, MEX3A, SCG2, LGR5, CLVS2, FAIM2, CHRM2, RIMBP2, ANK2, SCGN, CNTN2, DQX1, SNAP25, HOXD9, ATP1A3, UNC5B, PCDHB4, TBX2, HOXC4, SCRT1, PFN2, CRMP1,
EEF1A2, ELAVL3, GPR50, SFRP1, CEND1, RET, TMEM198, ODAM, KIF26B, RP11-415I12.2, MTUS1, SLC6A15, B4GALNT1, AC009014.3, KIF21A, PRIMA1, XKR7, PCDHA2, PCDHA12, KIF1A, RTL5, IGFBPL1, OTOF, LRRC4B, RBFOX2,
GNG4, FEV, KCNC1, DCX, C14orf132, ADAM23, DOK4, ACTL6B, PLPPR4, DPYSL5, RP11-656G20.1, OLFM2, INSRR, C1QL4, CHRNB2, KLHL13, PTN, JPH4, GRIN1, ASCL1, CAMKV, TBX20, GAL3ST3, TCEAL7, MARK1,
MLLT11, SCARF2, GULP1, HOXD8, PDIA2, CBLN1, EML5, RASL11B, KIAA0408, SHISA3, OR5AO1P, MAP1B, TWIST1, TMEM151B, CRABP2, NES, UNC5C, GPRIN1, DPT, PCDHAC2, RP11-178C3.8, LRRTM1, POPDC3, PCDHB10, B4GALNT4,
CCND1, FAM222A, RP11-746P2.3, HOXD3, SYT4, CNTN1, SEZ6L2, CSRNP3, RAI2, COL22A1, ISL1, FAM131C, ESRRG, SCG5, FERMT2, HR, DGKI, KCNJ8, XPR1, MACROH2A2, KCNQ2, GREM1, PRSS3, CACNG4, HCN2,
GATA3, NCAM1, SLC7A2, UNC5A, PTPRN, KCTD16, ARHGEF25, CAMSAP2, DAB2IP, TBR1, GOLGA2P7, DCHS1, DKK1, ATP2B3, MTCL3, CDH24, OGDHL, NCS1, EFNA2, CXXC4, UNC13A, ABCA3, WI2-2221J1.1, CADM1, TUBB3,
RBP1, ABCD2, PCDHGC3, TRIO, PCDHGC4, NSG1, SMAD9, TRIL, CPE, CEP44, NETO2, ADGRL2, RP3-403A15.5, ADGRL1, HSPA12A, STOX2, LINGO1, TEAD1, TCAF1, GAL, BCHE, TTBK1, RP11-703I16.2, SYT1, IL13RA2,
RAB3A, RNF112, TMEM59L, TMEM108, C2CD4C, CHRNA3, MSANTD3-TMEFF1, SMIM10L2A, DBN1, AC023274.6, KIF3C, TMEM178B, HPCAL4, ENAH, IGFBP5, GDAP1L1, FDCSP, MXRA7, ELOVL4, PCDHA14, EDNRA, KIF26A, TBX22, ATCAY, RP11-359E7.3,
TRAM1L1, RTN1, FAM163A, COL26A1, NPY2R, BRSK2, VANGL2, GALNT13, ALCAM, CCDC3, SDC2, PRELID1P2, PPM1E, KB-1269D1.8, PCDHA1, NKX6-1, SPATS1, POU5F1, SLC26A10P, SOX11, SEPTIN3, SOX2, NYAP1, OTX2, RGS4
